biotin binding
Gallus gallus, Gene Ontology annotations

Binding to biotin (cis-tetrahydro-2-oxothieno(3,4-d)imidazoline-4-valeric acid), the (+) enantiomer of which is very widely distributed in cells and serves as a carrier in a number of enzymatic beta-carboxylation reactions.

Identifier: GO:0009374
Synonyms: vitamin B7 binding; vitamin H binding
Parent terms: is a vitamin binding; is a monocarboxylic acid binding; is a heterocyclic compound binding; is a sulfur compound binding
Aspect: molecular function
Evidence codes: IBA biological aspect of ancestor; IDA direct assay; IEA electronic annotation; NAS non-traceable author statement

Genes annotated directly (4):
- ACACA (acetyl-CoA carboxylase alpha): enables, IDA PMID:13998335; IDA PMID:2879745
- HLCS (holocarboxylase synthetase): enables, IEA
- AVD (avidin): enables, NAS PMID:16721662; IEA; IBA
- AVR2 (avidin related protein 2): enables, IDA PMID:16212654; IEA; IBA

Genes annotated directly: enables, IEA; IBA (6):
AVR1, AVDL, AVR4, LOC427416, LOC121108602, LOC426220
